Organism: Drosophila melanogaster
Source: Gene Ontology annotations
Aspect: biological process
Further genes annotated only to more specific terms: 526
Evidence codes: IBA biological aspect of ancestor; IEA electronic annotation; IGI genetic interaction; IMP mutant phenotype; IPI physical interaction; ISS sequence or structural similarity; NAS non-traceable author statement; TAS traceable author statement

Genes annotated directly (52):
- pros (prospero): involved in, IMP PMID:19204120
- Nrx-IV (Neurexin IV): involved in, TAS PMID:10449347; TAS PMID:12565697
- Lis-1 (Lissencephaly-1): involved in, IGI with Dhc64C PMID:10559989; IMP PMID:10559989; IMP PMID:10993674
- inaD (inactivation no afterpotential D): involved in, TAS PMID:11707492
- mol (moladietz): involved in, IMP PMID:14670962
- AP-2alpha (Adaptor Protein complex 2, alpha subunit): involved in, IMP PMID:15901829
- dia (diaphanous): involved in, IMP PMID:10751177; IMP PMID:23424199
- jar (jaguar): involved in, IMP PMID:19204120
- Ack (Activated Cdc42 kinase): involved in, IMP PMID:23562806
- Incenp (Inner centromere protein): involved in, IMP PMID:11352945
- rib (ribbon): involved in, IMP PMID:9806782
- trp (transient receptor potential): involved in, IMP PMID:10995445
- cher (cheerio): involved in, IMP PMID:9093858
- vas (vasa): involved in, IMP (has input gus; has input Fsn) PMID:20123973; IMP PMID:20123973
- Vps25 (Vacuolar protein sorting 25): involved in, IMP (has input stau) PMID:17268469
- sip2 (septin interacting protein 2): involved in, IPI with feo PMID:30726162
- tum (tumbleweed): involved in, IMP PMID:19297411
- lectin-46Cb (lectin-46Cb): involved in, IMP PMID:19706411
- CG9997 (uncharacterized protein): involved in, IMP PMID:19706411
- mib1 (mind bomb 1): involved in, IMP PMID:15829515
- numb (numb): involved in, IMP (has input spdo; part of negative regulation of Notch signaling pathway) PMID:12919675; IMP PMID:15901829; IMP (has input spdo; part of negative regulation of Notch signaling pathway) PMID:19906847; IMP (has input spdo) PMID:20053677
- mago (mago nashi): involved in, IMP PMID:11691839; IPI with tsu PMID:11691839
- CG17575 (uncharacterized protein): involved in, IMP PMID:19706411
- scra (scraps): involved in, IMP PMID:15930114
- gukh (GUK-holder): involved in, IMP PMID:11937021
- Amph (Amphiphysin): involved in, IMP PMID:11748137
- Or83a (Odorant receptor 83a): involved in, IMP PMID:15339651
- polo (polo): involved in, IMP PMID:9813088
- tacc (transforming acidic coiled-coil protein): involved in, IMP PMID:11433296
- raw (raw): involved in, IMP PMID:9806782
- lncRNA:Hsromega (Heat shock RNA omega): involved in, IMP PMID:10984439; IPI with sqd PMID:10984439
- mael (maelstrom): involved in, IMP PMID:10825285
- gus (gustavus): involved in, IMP (has input vas) PMID:12479811
- CG9044 (uncharacterized protein): involved in, ISS; IBA
- neur (neuralized): involved in, IMP PMID:15901829
- Cip4 (Cdc42-interacting protein 4): involved in, IMP PMID:21041451; IMP PMID:23424199
- Dap160 (Dynamin associated protein 160): involved in, IMP PMID:15260956; IMP PMID:18614576
- Vps36 (Vacuolar protein sorting 36): involved in, IMP (has input stau) PMID:17268469; IEA
- slam (slow as molasses): involved in, NAS PMID:12372264
- rad50 (rad50): involved in, IMP PMID:15296753
- por (porcupine): involved in, IMP PMID:15166250
- Moe (Moesin): involved in, TAS PMID:15183186; IEA
- insc (inscuteable): involved in, IMP PMID:8779714
- RhoGAP92B (Rho GTPase activating protein at 92B): involved in, IMP PMID:21041451
- ric8a (ric8a): involved in, IMP PMID:16228010; IMP PMID:16228011; IMP PMID:16228012
- lark (lark): involved in, IMP PMID:15452872
- lsn (larsen): involved in, IMP (has input stau; occurs in zygote stage) PMID:17268469
- fs(1)K10 (female sterile (1) K10): involved in, TAS PMID:9642168
- ninaC (neither inactivation nor afterpotential C): involved in, TAS PMID:10611962; IMP PMID:8235618
- lectin-46Ca (lectin-46Ca): involved in, IMP PMID:19706411
- spn-F (spn-F): involved in, IMP PMID:26092846
- Hph (HIF prolyl hydroxylase): involved in, IMP PMID:12215541

Genes annotated directly: involved in, IBA (16):
- 14-3-3epsilon (14-3-3epsilon)
- 14-3-3zeta (14-3-3zeta)
- Amnionless (amnionless)
- baz (bazooka)
- CASK (CASK)
- CG10616 (uncharacterized protein)
- CG2747 (uncharacterized protein)
- Dlish (Dachs ligand with SH3s)
- Exo84 (Exocyst 84)
- Ist1 (Ist1)
- pkaap (pkaap)
- pnut (peanut)
- Septin1 (Septin 1)
- Septin2 (Septin 2)
- Septin4 (Septin 4)
- Septin5 (Septin 5)

Genes annotated directly: involved in, IEA (6):
Arfip, CadN, kug, Mer, Obsc, shg

Genes annotated directly: involved in, ISS (4):
CG6418 Lamtor2 Lamtor3 nompB

GO term: intracellular protein localization
Any process in which a protein is transported to, or maintained in, a specific location.
Identifier: GO:0008104
Synonyms: cellular protein localisation; cellular protein localization; protein localisation
Parent terms: is a macromolecule localization
Child terms with annotated genes: intracellular protein transport (279); germ plasm protein localization (11); protein transport (349); protein import into peroxisome matrix, docking (3); protein localization to organelle (239); protein localization to cell surface (4); protein localization to phagophore assembly site (5); asymmetric protein localization involved in cell fate determination (18); basal protein localization (11); apical protein localization (18); maintenance of protein location (23); protein insertion into membrane (42); positive regulation of transcription by transcription factor localization (2); protein localization to membrane (95); protein localization to cell division site (2); protein localization involved in establishment of planar polarity (8); protein localization to cell junction (13); protein localization to cell leading edge (1); protein localization to rhabdomere (7); protein localization to cell periphery (57)
